Organism: Homo sapiens
Source: Harmonizome dataset HMDB Metabolites of Enzymes
Set type: metabolite
Association: protein-metabolite associations by manual literature curation
Measurement: association by literature curation

Genes (34):
- APOA1 (apolipoprotein A1)
- APOA4 (apolipoprotein A4)
- APOA5 (apolipoprotein A5)
- APOB (apolipoprotein B)
- APOC3 (apolipoprotein C3)
- APOE (apolipoprotein E)
- CD36 (CD36 molecule (CD36 blood group))
- CEL (carboxyl ester lipase)
- CES1 (carboxylesterase 1)
- CETP (cholesteryl ester transfer protein)
- CPT1A (carnitine palmitoyltransferase 1A)
- CPT1B (carnitine palmitoyltransferase 1B)
- CPT2 (carnitine palmitoyltransferase 2)
- DGAT1 (diacylglycerol O-acyltransferase 1)
- DGAT2 (diacylglycerol O-acyltransferase 2)
- LIPA (lipase A, lysosomal acid type)
- LIPC (lipase C, hepatic type)
- LIPE (lipase E, hormone sensitive type)
- LIPF (lipase F, gastric type)
- LIPG (lipase G, endothelial type)
- LPL (lipoprotein lipase)
- MGLL (monoglyceride lipase)
- MOGAT1 (monoacylglycerol O-acyltransferase 1)
- MOGAT2 (monoacylglycerol O-acyltransferase 2)
- MOGAT3 (monoacylglycerol O-acyltransferase 3)
- MTTP (microsomal triglyceride transfer protein)
- P4HB (prolyl 4-hydroxylase subunit beta)
- PLB1 (phospholipase B1)
- PNLIP (pancreatic lipase)
- PNLIPRP1 (pancreatic lipase related protein 1)
- PNLIPRP2 (pancreatic lipase related protein 2 (gene/pseudogene))
- PNPLA3 (patatin like domain 3, 1-acylglycerol-3-phosphate O-acyltransferase)
- PNPLA4 (patatin like domain 4, phospholipase and triacylglycerol lipase)
- SLC27A1 (solute carrier family 27 member 1)

Gene list: TG(20:4(8Z,11Z,14Z,17Z)/22:5(4Z,7Z,10Z,13Z,16Z)/20:4(8Z,11Z,14Z,17Z))
Link: http://www.hmdb.ca/metabolites/HMDB55646
